Transcription factor: ZFP28 (ZFP28 zinc finger protein)
Species: Homo sapiens
Database: ChEA3 tissue library, colon
Content: genes co-expressed with the factor in samples of this tissue

Co-expressed genes (300):
LRCH2, KLHL5, COPZ2, PCDHGB5, CTC-359D24.3, STAC, AKT3, CLIP3, HEG1, LAMC1, NUAK1, CAP2, FRMD6, QKI, MTCL2, DNAAF9, SYNJ1, ASAP1, PBX3, MAP1A, FBXL7, CALHM5, ATP2B4, PCDHGC5, PRKD1,
PCDHGA2, MAP1B, DDR2, FGF2, TMEM47, PRKCE, FERMT2, ZEB1, PARVA, FBN1, SESTD1, MXRA7, DLC1, FMN2, DAB2, RUSC2, TPM1, MAMLD1, MSRB3, RASSF8, CDC42EP3, FAT4, MPDZ, ZNF134, NTM,
SPOCK1, FBXO30, ZNF532, FN1, VEGFC, NEXN, BACE1, PEA15, HMCN1, AC006116.27, PRICKLE1, BLZF2P, NPAS4, PKD2, PRDM6, WWTR1, DOK6, CCBE1, TIMP2, PCDHGA12, SMPX, NEK7, FBLN5, CACNA2D1, KLF7,
MAP4, TSPYL5, LTBP2, SASH1, PCDHB10, NINL, CFL2, PCDHGA7, CRIM1, FRY, CCDC80, AIDA, PALM2AKAP2, CNOT6LP1, WWC2, PCDHGA4, JCAD, BCAT1, RP11-15J10.1, FGFR1, INSYN2B, EID1, SAMD4A, BANF1P3, ANO2,
ADAMTS8, ITGB1P1, CALD1, GLI2, SHISAL1, DIP2C, ATP10D, LAMA4, NAP1L3, BMPR2, WASF3, LAYN, NACC2, AMIGO2, RTL5, MN1, WNK1, PCDHGB4, IGF1R, CDK14, MC5R, SLIT2, CLMP, FCRLB, RECK,
RP11-130L8.3, CEP170, ITGA1, NAV2, MICU3, CORO1C, CDH2, KCNQ5, STK32B, THUMPD3P1, FBN2, RNF150, SPART, RIMKLB, RP5-892F13.2, CSDC2, RBMS2, SEPHS1P6, LOX, STARD13, RP11-566K19.5, RAPH1, UACA, RAI14, KATNAL1,
PCDHGA9, GLRB, AK5, MAPK4, AL049829.1, RBMS1, RTL8B, LHFPL6, GDF10, TEAD1, PPP1R3C, MRAS, RP11-309L24.6, PCDHGB2, INHBA, DKK3, ALDH1L2, OR6R2P, SNX25P1, GFRA1, XYLT1, PALLD, TCEAL4, PHACTR2, NAV1,
PYGO1, SHMT1P1, BNC1, AR, CCN2, NID2, LDOC1, RPS6KA2, PXDN, PCDHGA11, GPRASP1, SGCB, PCDHGB7, AC013461.1, GDF6, ST3GAL3, GREM1, CALU, EEF1A1P31, PCDHGB9P, PTPN14, SCN9A, CLIP4, IL6ST, ZNF618,
PDE1C, SLIT3, EDA2R, GHR, RGS7, MOXD1, ARMCX2, ANXA5, TWSG1, RP11-686D22.3, SULF1, CAMSAP2, TCEAL1, EPG5, TMOD2, ITGA11, GPX8, RP11-270C12.3, DOK5, SYCE2, SCRN1, DGKI, CTD-2158P22.1, KCNA2, FSTL1,
TMEM86A, AC078899.1, ZMAT1, VGLL3, RHOBTB1, RP11-136F16.2, FST, RPL6P27, RBPMS, RP11-231C18.3, FOXD3, CAV1, C8orf58, CCDC50, CD99L2, MYOCD, CCDC92, TGFB1I1, RP11-382A20.3, PTGIS, C8orf48, C3orf70, MEIS2, LTBP1, UCHL1,
ZMAT3, PLPP7, CHRM2, DSEL, ACTN1, FAM180A, PRKCA, ATL1, MSN, STX2, RSU1, KIAA1549L, SVEP1, VXN, JHY, ARHGAP31, PABPC1P4, PTPN12, DIXDC1, NFIX, GTF2A1L, STON1-GTF2A1L, SCN7A, GPX1P2, FILIP1L,
VIM, ZC3H7A, HOXB4, FLNC, DNAJB5, JAM3, SUMO4, ARHGEF17, GLI3, REXO2, CLIC4, JAZF1, CAND2, BRD7P4, RSF1, PDE5A, SETBP1, NRK, TENM3, NR3C1, ITGBL1, MYH10, CPED1, PLS3, KCND2
